Gene list: Hepatic Encephalopathy
Species: Homo sapiens
Database: Enrichr library DisGeNET
Set type: genes associated with a disease
Resource: https://www.disgenet.org

Genes (35):
GABRA1 DBI PRKDC CLCA2 XIAP NOS2 LTA MAOA CLCA4 PML CLCA1 NOS1 G6PD POLG F2 OPRM1 SH2D1A DLD TLR4 S100B GLUD1 TSPO PTGS1 HMOX1 GRIA1
GLUL GLS HIF1A TNF GABRG2 GLS2 EPOR GC MAOB GABRB1
